Organism: Homo sapiens
Source: singleCellBase
Tissue: Small intestine

Markers, PMID 30526881 (2):
SPINK4, ATOH1

Cell type: Goblet cells, Small intestine
Papers: Human Intestinal Organoids Maintain Self-Renewal Capacity and Cellular Diversity in Niche-Inspired Culture Condition
